Organism: Drosophila melanogaster
Source: FlyBase phenotype annotations (phenotypic class, or the anatomical structure affected)

Genes whose perturbation gives this phenotype (36):
- pck (pickel): pck<EA97> PMID:8510653
- Ino80 (INO80 complex subunit): Ino80<Δ4> PMID:20545766
- Kr (Kruppel): Kr<00895> PMID:8174769
- nkd (naked cuticle): nkd<2> PMID:8287799
- cype (cyclope): cype<03771> (maternal effect)
- hh (hedgehog): hh<11> PMID:8287799; hh<11> PMID:7906389; hh<8> PMID:8287799; 1 more
- ptc (patched): ptc<9> PMID:8287799; ptc<9> PMID:1653907; ptc<4> PMID:8287799; 2 more
- D (Dichaete): D<96> PMID:8951062; D<87> PMID:8951062
- CycE (Cyclin E): CycE<hs.PR> (heat sensitive) PMID:10207153
- arm (armadillo): arm<25B> PMID:7906389
- bcd (bicoid): bcd<+t8> PMID:9118810
- tkv (thickveins): tkv<4> (maternal effect) PMID:8044837
- por (porcupine): por<PB16> PMID:7906389
- en (engrailed): en<57> PMID:8287799; en<6> PMID:3151689; en<4> PMID:3151689; 1 more
- scw (screw): scw<5> PMID:7958918
- dsh (dishevelled): dsh<477> PMID:7906389; dsh<3> PMID:8288125; dsh<477> (germline clone) PMID:7906389
- cnc (cap-n-collar): cnc<B.hs> (heat sensitive) PMID:9778513
- fs(2)mel4 (female sterile (2) maternal effect lethal 4): fs(2)mel4<1> (maternal effect); fs(2)mel4<2> (maternal effect)
- sgg (shaggy): sgg<M11> PMID:8107779
- smo (smoothened): smo<unspecified>
- nanos (nanos): nanos<bcd.3UTR> (maternal effect) PMID:1423595
- vah: vah<1>
- Abd-B (Abdominal B): Abd-B<r.hs> PMID:8105875
- ftz (fushi tarazu): ftz<14> PMID:4079981
- run (runt): run<29> PMID:11526071
- oc (ocelliless): oc<otd-YH13>
- Egfr (Epidermal growth factor receptor): Egfr<f1> PMID:8406000
- abd-A (abdominal A): abd-A<S1> PMID:3929021; abd-A<HC7JA1-GAL4> PMID:21276241; abd-A<S2> PMID:3929021
- wg (wingless): wg<l-8> PMID:8287799; wg<l-17> PMID:8287799; wg<l-17> PMID:8288125; 1 more
- slp2 (sloppy paired 2): slp2<hs.PC> (embryonic stage) PMID:8022780
- gsb (gooseberry): gsb<hs.PBH> (heat sensitive) PMID:8223460
- hry (hairy): hry<VP16.1-268.hs> PMID:9003784
- odd (odd skipped): odd<1>; odd<unspecified>; odd<2> (larval stage) PMID:3240861
- fs(2)mel2 (female sterile (2) maternal effect lethal 2): fs(2)mel2<1>
- ftz-f1 (ftz transcription factor 1): ftz-f1<209> PMID:14654217
- vcg: vcg<1>

Phenotype: abdominal 3 ventral denticle belt
Any ventral denticle belt (FBbt:00005201) that is part of some abdominal segment 3 (FBbt:00000024).
Identifier: FBbt:00002923
Parent terms: is a abdominal ventral denticle belt; part of larval abdominal segment 3
